Relations of Homo sapiens ATP5MF in curated interaction databases, through Pathway Commons

ATP5MF interacts with ACOT9 (BioGRID) [PMID 31536960]; AMOTL1 (BioGRID) [PMID 24981860]; APP (IntAct) [PMID 30664241]; ARL8B (IntAct/BioGRID/HPRD) [PMID 16169070]; ARMC6 (IntAct/BioGRID) [PMID 26496610]; ATG16L1 (BioGRID) [PMID 30196744]; ATG5 (IntAct) [PMID 17353931]; ATP5F1A (IntAct/BioGRID) [PMID 19688755, 26344197]; ATP5F1B (IntAct/BioGRID) [PMID 19688755, 26344197]; ATP5F1C (IntAct) [PMID 19688755]; ATP5F1D (IntAct/BioGRID) [PMID 19688755, 26344197]; ATP5ME (IntAct) [PMID 19688755]; ATP5MG (IntAct/BioGRID) [PMID 19688755, 24981860]; ATP5PB (IntAct) [PMID 19688755]; ATP5PD (IntAct) [PMID 19688755]; ATP5PF (IntAct/BioGRID) [PMID 19688755, 22939629]; ATXN3 (BioGRID) [PMID 30455355]; B2M (IntAct) [PMID 28169297]; BAD (IntAct/BioGRID) [PMID 31980649]; BLK (IntAct/BioGRID) [PMID 25852190]; CAPNS1 (IntAct/BioGRID/HPRD) [PMID 16169070]; CAV2 (IntAct/BioGRID) [PMID 31980649]; CCDC137 (IntAct/BioGRID) [PMID 16169070]; CDC42 (BioGRID) [PMID 31478661]; CDK7 (BioGRID) [PMID 36042349].
ATP5MF interacts with CFTR (IntAct/BioGRID) [PMID 26618866, 36012204]; CHMP4C (BioGRID) [PMID 31586073]; CNTROB (BioGRID) [PMID 26496610]; COQ8A (IntAct/BioGRID) [PMID 32707033]; COX15 (IntAct/BioGRID) [PMID 29128334]; CRELD1 (IntAct/BioGRID/HPRD) [PMID 16169070]; DMAC2L (IntAct) [PMID 19688755]; DNM1L (IntAct) [PMID 30914652]; DOCK3 (IntAct/BioGRID) [PMID 32203420]; DUSP19 (BioGRID) [PMID 27432908]; DYRK3 (IntAct/BioGRID) [PMID 32707033]; E2F4 (BioGRID) [PMID 35253629]; EGLN3 (BioGRID) [PMID 26972000]; ESR1 (IntAct/BioGRID) [PMID 31527615]; ESR2 (BioGRID) [PMID 29509190]; FBP1 (IntAct/BioGRID/HPRD) [PMID 16169070]; FBXW7 (BioGRID) [PMID 29346117]; FHIP1A (IntAct) [PMID 34882091]; FTSJ1 (IntAct) [PMID 17353931]; HAP1 (IntAct/BioGRID/HPRD) [PMID 16169070]; HNF4A (BIND) [PMID 14988562]; HSPA5 (BioGRID) [PMID 36042349]; HYPK (IntAct/BioGRID) [PMID 24981860]; IFITM3 (IntAct/BioGRID) [PMID 30833792]; ITGB3BP (BioGRID) [PMID 26496610].
ATP5MF interacts with KDM1A (IntAct/BioGRID/HPRD) [PMID 16169070]; LARP7 (BioGRID) [PMID 29845934]; LIN28A (IntAct) [PMID 34816099]; LMBR1L (BioGRID) [PMID 31073040]; LPP (IntAct/BioGRID/HPRD) [PMID 16169070]; LYPLA2 (HPRD) [PMID 16169070]; MACROH2A1 (BIND) [PMID 16023600]; MAK (IntAct/BioGRID) [PMID 32707033]; MAP2K7 (IntAct/BioGRID) [PMID 32707033]; MAPT (IntAct) [PMID 35063084]; MCM2 (BioGRID) [PMID 25963833]; MEPCE (BioGRID) [PMID 29845934]; MGST3 (BioGRID) [PMID 31536960]; MME (IntAct/BioGRID) [PMID 17342744]; MRPL50 (BioGRID) [PMID 26496610]; MRPS24 (BioGRID) [PMID 24981860]; MRPS28 (BioGRID) [PMID 24981860]; MRPS34 (BioGRID) [PMID 22939629]; MYC (IntAct/BioGRID) [PMID 17314511, 21150319]; NAF1 (IntAct/BioGRID) [PMID 26496610]; NDUFA4 (BioGRID) [PMID 27499296]; NDUFA6 (IntAct/BioGRID/HPRD) [PMID 16169070]; NDUFB9 (BioGRID) [PMID 22939629]; NECTIN2 (IntAct/BioGRID/HPRD) [PMID 16169070]; NEDD1 (BioGRID) [PMID 26496610].
ATP5MF interacts with NEK8 (IntAct/BioGRID) [PMID 32707033]; NR2C2 (BioGRID) [PMID 30463901]; NR3C1 (BioGRID) [PMID 31182584]; OCIAD2 (BioGRID) [PMID 31536960]; P2RY6 (IntAct/BioGRID) [PMID 30833792]; PHB1 (BioGRID) [PMID 27025967]; PML (BioGRID) [PMID 26496610]; PRDM16 (BioGRID) [PMID 30462309]; PRKAB1 (IntAct) [PMID 17353931]; PRKN (BioGRID) [PMID 24244333, 35256949]; PRPF4 (IntAct/BioGRID/HPRD) [PMID 16169070]; PSMD10 (BIND) [PMID 16023600]; PTPRR (IntAct/BioGRID) [PMID 31980649]; RBM45 (BioGRID) [PMID 26496610]; RNF4 (BioGRID) [PMID 29180619]; RPLP1 (IntAct/BioGRID/HPRD) [PMID 16169070]; SH3BGRL (IntAct/BioGRID) [PMID 31980649]; SLC15A3 (IntAct/BioGRID) [PMID 30833792]; SLC25A1 (BioGRID) [PMID 31536960]; SLC25A20 (BioGRID) [PMID 31536960]; SOAT1 (IntAct/BioGRID) [PMID 29128334]; SPRTN (BioGRID) [PMID 33567341]; STK24 (IntAct/BioGRID) [PMID 32707033]; TEX101 (IntAct/BioGRID) [PMID 30097533]; TIAM1 (IntAct) [PMID 35914814].
ATP5MF interacts with TIPARP (BioGRID) [PMID 35439318]; TNK2 (IntAct/BioGRID) [PMID 32707033]; TOMM5 (BioGRID) [PMID 31536960]; TRAF6 (IntAct) [PMID 17353931]; TSSK1B (IntAct/BioGRID) [PMID 32707033]; TUBA1C (IntAct/BioGRID) [PMID 26496610]; TUBGCP4 (IntAct/BioGRID) [PMID 24981860]; UBE2O (BioGRID) [PMID 36273042]; UFL1 (BioGRID) [PMID 32807901]; UNC93B1 (IntAct/BioGRID) [PMID 30833792]; UQCRQ (BioGRID) [PMID 22939629]; USP11 (BioGRID) [PMID 36490346]; VAV1 (IntAct/BioGRID) [PMID 31980649]; VDAC1 (IntAct/BioGRID) [PMID 29128334]; VDAC2 (BioGRID) [PMID 31536960]; VDAC3 (BioGRID) [PMID 31536960]; VHL (IntAct) [PMID 17353931]; VIRMA (BioGRID) [PMID 29507755]; ZFPL1 (IntAct/BioGRID/HPRD) [PMID 16169070]; ZRANB1 (BioGRID) [PMID 35944360].
ATP5MF is in a complex with ATP5F1A (IntAct/CORUM) [PMID 12110673, 14681455, 25938092, 26297831]; ATP5F1B (IntAct/CORUM) [PMID 12110673, 14681455, 25938092, 26297831]; ATP5F1C (IntAct/CORUM) [PMID 12110673, 14681455, 25938092, 26297831]; ATP5F1D (IntAct/CORUM) [PMID 12110673, 14681455, 25938092, 26297831]; ATP5F1E (IntAct/CORUM) [PMID 12110673, 14681455, 25938092, 26297831]; ATP5F1EP2 (IntAct) [PMID 14681455, 25938092, 26297831]; ATP5IF1 (CORUM) [PMID 12110673]; ATP5MC1 (IntAct/CORUM) [PMID 12110673, 14681455, 25938092, 26297831]; ATP5MC2 (IntAct) [PMID 14681455, 25938092, 26297831]; ATP5MC3 (IntAct) [PMID 14681455, 25938092, 26297831]; ATP5ME (IntAct/CORUM) [PMID 12110673, 14681455, 25938092, 26297831]; ATP5MG (IntAct/CORUM) [PMID 12110673, 14681455, 25938092, 26297831]; ATP5MGL (IntAct) [PMID 14681455, 25938092, 26297831]; ATP5MJ (IntAct) [PMID 14681455, 25938092, 26297831]; ATP5MK (IntAct) [PMID 14681455, 25938092, 26297831]; ATP5PB (IntAct/CORUM) [PMID 12110673, 14681455, 25938092, 26297831]; ATP5PD (IntAct/CORUM) [PMID 12110673, 14681455, 25938092, 26297831]; ATP5PF (IntAct/CORUM) [PMID 12110673, 14681455, 25938092, 26297831]; ATP5PO (IntAct/CORUM) [PMID 12110673, 14681455, 25938092, 26297831]; MT-ATP6 (IntAct/CORUM) [PMID 12110673, 14681455, 25938092, 26297831]; MT-ATP8 (IntAct/CORUM) [PMID 12110673, 14681455, 25938092, 26297831].